microRNA set: ATP5A1
Species: Homo sapiens
Database: miEAA, NPInter precursor

microRNAs (4):
hsa-mir-1301, hsa-mir-411, hsa-mir-194-2, hsa-mir-26a-1
